2-amino-1-methyl-6-(4-hydroxyphenyl)imidazo(4,5-b)pyridine
Homo sapiens, Harmonizome dataset CTD Gene-Chemical Interactions

Link: http://ctdbase.org/detail.go?type=chem&acc=C077584
Set type: chemical
Association: gene-chemical associations by manual literature curation
Measurement: association by literature curation

Genes (8):
- ABCG2 (ATP binding cassette subfamily G member 2 (JR blood group))
- CYP1A1 (cytochrome P450 family 1 subfamily A member 1)
- CYP1A2 (cytochrome P450 family 1 subfamily A member 2)
- CYP1B1 (cytochrome P450 family 1 subfamily B member 1)
- CYP2C19 (cytochrome P450 family 2 subfamily C member 19)
- CYP2D6 (cytochrome P450 family 2 subfamily D member 6 (gene/pseudogene))
- SULT1A1 (sulfotransferase family 1A member 1)
- SULT1A3 (sulfotransferase family 1A member 3)
